Organism: Rattus norvegicus
Source: Gene Ontology annotations
Aspect: molecular function
Evidence codes: IEA electronic annotation; ISO sequence orthology

Genes annotated directly (3):
- Actn4 (actinin alpha 4): enables, ISO
- Cda (cytidine deaminase): enables, IEA; ISO
- Pnp: enables, ISO

Further genes annotated to more specific terms (7):
Ada, Adora1, Dck, Oard1, Polr1b, Polr2b, Polr3b

GO term: nucleoside binding
Binding to a nucleoside, a compound consisting of a purine or pyrimidine nitrogenous base linked either to ribose or deoxyribose.
Identifier: GO:0001882
Parent terms: is a carbohydrate derivative binding; is a heterocyclic compound binding
Child terms with annotated genes: purine nucleoside binding (3); pyrimidine nucleoside binding (1); deoxyribonucleoside binding (1); ribonucleoside binding (3)
